Organism: Rattus norvegicus
Source: miEAA, miRBase Seed family mature

microRNAs (1):
rno-miR-496-3p

microRNA set: GUAUUAC
